Theionarchaea archaeon DG-70-1: curated Gene Ontology annotations
Source: UniProt-GOA
Evidence codes: IDA direct assay

NAD+ nucleosidase activity (molecular function, GO:0003953)
- tcpA (NAD(+) hydrolase TcpA): enables, IDA PMID:29395922

NAD+ catabolic process (biological process, GO:0019677)
- tcpA: involved in, IDA PMID:29395922
